Organism: Xenopus laevis
Source: Gene Ontology annotations
Aspect: molecular function
Evidence codes: ISS sequence or structural similarity

Genes annotated directly (1):
- igfbp2.L: enables, ISS

GO term: insulin-like growth factor II binding
Binding to insulin-like growth factor II.
Identifier: GO:0031995
Synonyms: IGF-II binding
Parent terms: is a insulin-like growth factor binding
